myeloid leukocyte differentiation (GO:0002573)
Danio rerio, FishEnrichr library GO Biological Process GeneRIF

Set type: genes linked to the term through PubMed papers that mention both

Genes (12):
cebpa, etsrp, flt3, gata1a, il1b, irf8, med12, mpx, myd88, pak4, runx1, spi1b
